Organism: Mus musculus
Source: Alliance of Genome Resources disease annotations
Evidence codes: IEA electronic annotation

Associated genes (1):
- Cacna2d1 (calcium channel, voltage-dependent, alpha2/delta subunit 1): implicated via orthology, IEA based on CACNA2D1 (Hsa)

Disease: developmental and epileptic encephalopathy 110
A developmental and epileptic encephalopathy characterized by profound global developmental delay and hypotonia apparent in infancy followed by onset of seizures in the first months or years of life that has material basis in homozygous or compound heterozygous mutation in the CACNA2D1 gene on chromosome 7q21.
Identifier: DOID:0070395
Synonyms: CACNA2D1-RELATED CONDITION; DEE110; early infantile epileptic encephalopathy 110
Parent terms: is a autosomal recessive disease; is a developmental and epileptic encephalopathy
